MIR570MG
Homo sapiens, LncTarD

Positively regulated targets (1):
- SMAD3 (SMAD family member 3): Colon cancer, ceRNA(miR-145), chemoresistance(+);cell growth(+);cell cycle(+);; PMID 32195190
